Kinase: SMG1 (SMG1 nonsense mediated mRNA decay associated PI3K related kinase)
Species: Homo sapiens
Database: KEA3, BioGRID 2021 library
Content: binding partners from BioGRID

Interacting proteins (63):
ZC3HAV1, ZC3H7A, IGF2BP1, YTHDF3, RNF214, ELAVL1, NCBP2, EPHA1, RBM8A, DDX6, UPF3A, EIF4A2, IGF2BP2, RUVBL1, SMG1, POLR2E, FXR1, MOV10, HSPA4, EGFR, UPF2, LSM14A, SMG6, UNK, EEF2,
YTHDF2, PRKCI, RUVBL2, FXR2, FAM120C, TUBA1A, DDX3X, HSP90AA1, DAZL, SUN2, VIRMA, HTR6, EIF4A3, BCL2L14, TTI1, CTIF, SMG9, TDRD3, HAUS2, SMG8, SMG7, MAGOH, GSPT2, MKRN2, SQSTM1,
UPF3B, TELO2, SNAPIN, MEX3B, UPF1, TUBG1, FMR1, GSPT1, SLC15A3, PRRC2A, PABPC1, MKI67, HSP90B1
